# ZFPM2 (zinc finger protein, FOG family member 2)

Organism: Homo sapiens
Source: ChEA3 tissue library, fibroblast
Content: genes co-expressed with the factor in samples of this tissue

Co-expressed genes (300):
LTF, RP11-144M17.1, MTRNR2L10, OR56B1, PTPRB, SINHCAFP3, SH3RF2, PRAMEF27, PAPPA, MYH13, IFI44L, IL6, RP11-548K12.10, ZPR1, MEIKIN, RP11-46B11.2, BHLHE40, WT1, PARD6B, MTRNR2L12, CXCL1, FSCB, BTBD9, CDCP1, PDE10A,
IMMP1LP2, LRRC17, CTB-78O21.1, RP3-407E4.3, MYCT1, MEF2C, ST3GAL1, PDLIM3, C3, IL1A, MTRNR2L1, CCN2, MTRNR2L11, PCDHGC4, FST, KB-1433G4.1, MTRNR2L8, ARHGAP25, ATXN7, SERPINA9, CDR1, OR4K12P, TEK, RP11-145O15.2, ADAM3B,
LCP1, RBMX2P4, IGFBP6, RP11-161N3.3, TM4SF1, NFIB, ACTR3BP4, MYOCD, LGALS3BP, TNFRSF13C, FNDC3B, PARP14, RP11-109M19.4, ZFHX4, RAPH1, SLC7A2, SH3BGRL3, LIPK, ITM2B, ERAP2, RP11-689E3.2, NOTCH2P1, WNT16, OR5D3, VCAN,
OAS2, SOX9, NTM, LYPD1, HSPB8, KDELR3, ITGB1P1, CD9, GAREM1, OR51R1P, TNFSF4, LMO2, CSF3, CAPRIN2, DUOX2, TFG, HOXB6, VIPR1, MECOM, MTATP6P24, CCL2, FLI1, S100A10, B4GALT1, PTCRA,
AVPI1, YIF1B, RP11-72K17.2, AC023347.2, CAVIN2, RTL8C, LPAR1, ZNF302, MTRNR2L6, TLR3, HIPK2, RAB1A, PLK2, ZFYVE9P2, DNAH5, RP11-415I12.2, MYH4, RALA, GJB2, IL15RA, ACTG2, PPP1R14A, CARD16, PTN, PYURF,
GOLGB1, IER3, PRSS23, RCN1, TMEM35A, CD59, WLS, EPB41L2, HOXA5, TBX20, IL1B, TCF21, GABRB2, DAP, ENOX1, ZSWIM5, RP11-309L24.6, ADORA2B, RFX7, WNT2, HHEX, S100A16, EDIL3, F2R, RPP40P1,
DTHD1, UMODL1, AC009237.13, ITFG1, RP11-72M10.2, CH17-223I5.10, SMAD3, PNMA1, RP11-393M18.5, RP11-374I15.1, RP1-305G21.1, HOXB3, CHRM2, C19orf33, ETHE1, TCN2, GATA6, DUX4L46, SNX18P23, SSH2, BEND3P2, PSMC4, PPP1R12B, MTND4LP11, HHIP,
STK17A, ABI3BP, MXD1, CAVIN3, PTP4A1, TNFAIP3, CSGALNACT1, RP11-564P9.1, AP001342.1, SMAD1, PPT2, KDSR, NFE2L2, RBP4, TIMP1, NUMB, RIPK2, SPATA31F3, RAB7A, RP11-556G22.1, TSPAN3, SCCPDH, RAMP3, ARL5AP1, SLC38A5,
TFPI, EMC4, CYP2C56P, ATP6V0E1P4, TMEM179B, CTC-311G1.2, FZD6, EID1, WBP1LP7, LLNLR-285B5.1, TPM3, BNIP3P2, CCSER2, OFD1P8Y, TMEM9B, TNFAIP1, PORCN, BAMBI, UNC50, PRAF2, CLCA2, RP3-389A20.5, SCP2, PLD1, IFI44,
CNN3, ST6GALNAC5, FUCA1, PRSS3P5, DKK3, RNF19BPX, RASSF2, PDGFRL, GLIS3, TPST1, KLF7, SVIL, ARCN1, HOPX, AP3S1, YWHAQ, HOXB2, TIMM23, RP11-357J22.1, MPG, ARF4, SFTPA3P, KDELR2, AC006499.2, ANO1,
PPA1, PSMB1, FOXL1, RAB6A, CTTNBP2NL, NCOA7, TAS2R7, SLC1A1, KIFBP, CNBP, USB1, FHL3, ARPC2, LIMS3, CST3, SLAMF9, SIX1, ATP6AP2, MAP1LC3B, FCRLB, NDUFB9P2, DNPH1, TREM1, MCUB, REXO1L4P,
GNG5, EDAR, METTL27, OR9R1P, LDOC1, PARP8, CMAS, SERINC2, ZC3H12C, AC018892.8, RP11-274B21.1, RP11-53M11.5, HIVEP1, MAPK10, AC009237.4, XAF1, CSRP1, DTX4, RP11-294C11.5, IL23A, MAST4, GLYAT, MPV17, HOXB5, KMT2A
